Phenotype: decreased size of the regenerating tail
Species: Xenopus laevis
Database: Xenbase phenotype annotations
Description: An abnormal reduction in the size of the regenerating tail.
Identifier: XPO:0128676
Synonyms: abnormally small regenerating tail

Genes whose perturbation gives this phenotype (1):
- il11ra.L (interleukin 11 receptor subunit alpha L homeolog): CRISPR PMID:35115663
